Organism: Macaca mulatta
Source: Gene Ontology annotations
Aspect: molecular function
Evidence codes: IBA biological aspect of ancestor; IEA electronic annotation

Genes annotated directly (1):
- SLC28A3 (solute carrier family 28 member 3): enables, IBA; IEA

GO term: purine-specific nucleoside:sodium symporter activity
Enables the transfer of a solute or solutes from one side of a membrane to the other according to the reaction: purine(out) + Na+(out) = nucleoside(in) + Na+(in).
Identifier: GO:0015390
Parent terms: is a solute:sodium symporter activity
